microRNA: hsa-miR-3934-3p
Species: Homo sapiens
Database: DIANA-TarBase v9

Targets supported by HITS-CLIP (9):
HSP90B1, CCNF, NOTCH2, EPC2, NREP, MED6, NPC2, GANAB, SLC25A1
